Phenotype: filopodium
Species: Drosophila melanogaster
Database: FlyBase phenotype annotations (phenotypic class, or the anatomical structure affected)

Genes whose perturbation gives this phenotype (31):
- unc-104 (uncoordinated-104): unc-104<bris> (increased number, third instar larval stage) PMID:23770702
- dia (diaphanous): dia<5> PMID:19846663
- cpa (capping protein alpha): cpa<69E> (increased number) PMID:21464901
- shot (short stop): shot<ΔEGC> (embryonic stage) PMID:28062848; shot<k03010> (embryonic stage) PMID:28062848; shot<3> (embryonic stage) PMID:31718774; 1 more
- ena (enabled): ena<GC1> PMID:21464901; ena<23> PMID:19846663; ena<23> PMID:21464901
- Abi (Abelson interacting protein): Abi<Δ20> (oogenesis, somatic clone) PMID:26903538
- N (Notch): N<l1N-ts1> (embryonic stage) PMID:21447553
- unc-5 (unc-5): unc-5<8> (embryonic stage) PMID:27618756
- fra (frazzled): fra<3> (embryonic stage) PMID:27618756
- Arpc1 (Actin-related protein 2/3 complex, subunit 1): Arpc1<1> PMID:21464901
- Mmp1 (Matrix metalloproteinase 1): Mmp1<Q112stop> (embryonic stage) PMID:28192468
- Dscam1 (Down syndrome cell adhesion molecule 1): Dscam1<05518> (embryonic stage) PMID:27618756; Dscam1<1> (embryonic stage) PMID:27618756
- robo1 (roundabout 1): robo1<1> (embryonic stage) PMID:27618756; robo1<2> (embryonic stage) PMID:10479692
- sli (slit): sli<2> (embryonic stage) PMID:27618756
- cpb (capping protein beta): cpb<bnd1> (increased number) PMID:21464901; cpb<bnd3> (increased number) PMID:21464901; cpb<bnd2> (increased number) PMID:21464901
- Galphaf (G protein alpha subunit f): Gαf<4B7> PMID:24163435
- Sec24CD (Secretory 24CD): Sec24CD<unspecified>
- Mmp2 (Matrix metalloproteinase 2): Mmp2<W307stop> (embryonic stage) PMID:28192468
- Arp3 (Actin-related protein 3): Arp3<schwachling> PMID:25474591; Arp3<EP3640> PMID:21464901
- Atg6 (Autophagy-related 6): Atg6<1> (P-stage, increased number, somatic clone - tissue specific) PMID:32165611
- Atg7 (Autophagy-related 7): Atg7<d4> (P-stage, increased number) PMID:32165611
- if (inflated): if<k27e> PMID:12605457
- pros (prospero): pros<17> PMID:11017174
- Tl (Toll): Tl<Mhc.PR> PMID:12605457
- SCAR (SCAR): SCAR<Δ37> (oogenesis, somatic clone) PMID:26903538
- Atg9 (Autophagy-related 9): Atg9<B5> (increased number) PMID:31740789
- Mipp1 (Multiple inositol polyphosphate phosphatase 1): Mipp1<KO> PMID:26628373
- Atg18a (Autophagy-related 18a): Atg18a<KG03090> (P-stage, increased number) PMID:32165611
- robo2 (roundabout 2): robo2<lea-2> (embryonic stage) PMID:27618756
- Efa6 (Exchange factor for Arf 6): Efa6<KO1> (embryonic stage) PMID:31718774
- zip (zipper): zip<IIX62> PMID:12176336; zip<1> PMID:12176336
